Structure: asymmetrical body
Species: Drosophila melanogaster
Database: Alliance of Genome Resources curated wild-type expression
Description: Round synaptic neuropil of the central complex, adjacent to the ventralmost layer (1) of the fan-shaped body and dorsal to the noduli, on either side of the midline (Wolff and Rubin, 2018). The right asymmetrical body is, on average, 4x larger (by volume) than the left and some neurons have a bias towards the right hemisphere in their innervation patterns (Pascual et al., 2004; Jenett et al., 2012; Wolff and Rubin, 2018). In a small proportion (7.6%) of wild-type flies, this structure is symmetrical, with prominent (right side-like) innervation in both hemispheres (Pascual et al., 2004).
Identifier: FBbt:00110172
Synonyms: AB; asymmetric body
Parent terms: is a synaptic neuropil domain; part of adult central complex

Genes expressed here (2):
- Fas2 (Fasciclin 2): (adult stage, immunohistochemistry) PMID:14961111
- gce (germ cell-expressed bHLH-PAS): (adult stage, in situ reporter) PMID:28522854
